Organism: Homo sapiens
Source: DSigDB
Evidence: PubChem bioassay activity

Targets (1):
- PHOSPHO1 (phosphoethanolamine/phosphocholine phosphatase 1)

Compound: CORTODOXONE
